# HIST1H2BG

Organism: Homo sapiens
Source: miEAA, miRTarBase mature

microRNAs (62):
- hsa-miR-302e
- hsa-miR-3672
- hsa-miR-590-3p
- hsa-miR-1276
- hsa-miR-1238-5p
- hsa-miR-6796-3p
- hsa-miR-143-3p
- hsa-miR-4770
- hsa-miR-873-3p
- hsa-miR-9-3p
- hsa-miR-4766-5p
- hsa-miR-7151-3p
- hsa-miR-6790-5p
- hsa-miR-373-3p
- hsa-miR-302d-3p
- hsa-miR-4708-5p
- hsa-miR-5693
- hsa-miR-3159
- hsa-miR-548az-3p
- hsa-miR-6504-3p
- hsa-miR-548e-3p
- hsa-miR-4501
- hsa-miR-520d-3p
- hsa-miR-519d-3p
- hsa-miR-760
- hsa-miR-4481
- hsa-miR-4658
- hsa-miR-520h
- hsa-miR-17-5p
- hsa-miR-6864-3p
- hsa-miR-4758-5p
- hsa-miR-106a-5p
- hsa-miR-146a-3p
- hsa-miR-520e-3p
- hsa-miR-8057
- hsa-miR-93-5p
- hsa-miR-526b-3p
- hsa-miR-615-3p
- hsa-miR-98-5p
- hsa-miR-302b-3p
- hsa-miR-302a-3p
- hsa-miR-372-3p
- hsa-miR-520b-3p
- hsa-miR-8081
- hsa-miR-6822-3p
- hsa-miR-106b-5p
- hsa-miR-20a-5p
- hsa-miR-548f-3p
- hsa-miR-548g-3p
- hsa-miR-548ar-3p
- hsa-miR-6088
- hsa-miR-4712-3p
- hsa-miR-4775
- hsa-miR-302c-3p
- hsa-miR-186-3p
- hsa-miR-520g-3p
- hsa-miR-548a-3p
- hsa-miR-150-5p
- hsa-miR-20b-5p
- hsa-miR-4745-5p
- hsa-miR-520c-3p
- hsa-miR-520a-3p
